Organism: Aspergillus nidulans FGSC A4
Source: Gene Ontology annotations
Aspect: molecular function
Evidence codes: IDA direct assay

Shown not to apply (1):
- nmrA: enables, IDA PMID:12764138

GO term: ammonium ion binding
Binding to ammonium ions (NH4+).
Identifier: GO:0070405
Parent terms: is a cation binding
